# autosomal recessive disease

Organism: Mus musculus
Source: Rat Genome Database disease ontology annotations
Further genes annotated only to more specific terms: 3019
Evidence codes: IAGP association of genotype and phenotype; ISO sequence orthology

An autosomal genetic disease that is characterized by the presence of two mutated copies of the gene, both of which must be present in order for the disease or trait to develop.

Genes annotated directly (3):
- Ppp1r13l (protein phosphatase 1, regulatory subunit 13 like): IAGP from MouseDO
- Tmem70 (transmembrane protein 70): ISO from ClinVar PMID:25741868
- Otog (otogelin): ISO from ClinVar PMID:25741868

Identifier: DOID:0050737
Parent terms: is a autosomal genetic disease
Child terms with annotated genes: bradyopsia (2); xeroderma pigmentosum (14); mulibrey nanism (3); Usher syndrome (32); mucosulfatidosis (2); Gitelman syndrome (8); Antley-Bixler syndrome with disordered steroidogenesis (2); Donohue syndrome (1); Alstrom syndrome (4); nonphotosensitive trichothiodystrophy 4 (1); adult spinal muscular atrophy (1); intermediate spinal muscular atrophy (1); Charcot-Marie-Tooth disease type 3 (5); congenital adrenal insufficiency (1); proteasome-associated autoinflammatory syndrome 1 (3); Ullrich congenital muscular dystrophy (4); Walker-Warburg syndrome (22); autosomal recessive nonsyndromic deafness (108); Seckel syndrome (13); Senior-Loken syndrome (11); cranioectodermal dysplasia (7); glycogen storage disease XV (1); congenital generalized lipodystrophy (9); muscular dystrophy-dystroglycanopathy type B1 (6); ABCD syndrome (1); triple-A syndrome (1); acheiropody (1); acrocapitofemoral dysplasia (1); oculocutaneous albinism (60); alopecia universalis (3); anauxetic dysplasia 1 (2); atransferrinemia (2); pseudo-TORCH syndrome 1 (1); Bjornstad syndrome (1); Athabaskan brainstem dysgenesis syndrome (1); Bowen-Conradi syndrome (1); 3-methylcrotonyl-CoA carboxylase deficiency (2); aceruloplasminemia (2); AGAT deficiency (1); cerebral folate receptor alpha deficiency (1); ARC syndrome (3); choreaacanthocytosis (2); rapadilino syndrome (1); hydrolethalus syndrome (2); fibular hypoplasia and complex brachydactyly (3); peroxisomal acyl-CoA oxidase deficiency (1); Ehlers-Danlos syndrome spondylodysplastic type 2 (3); Kahrizi syndrome (1); spondyloepimetaphyseal dysplasia, Pakistani type (1); temtamy preaxial brachydactyly syndrome (1); urofacial syndrome (2); Perrault syndrome (11); infantile cerebellar-retinal degeneration (2); Troyer syndrome (1); spastic ataxia 2 (1); spastic ataxia 3 (2); spastic ataxia 4 (1); spastic ataxia 5 (1); autosomal recessive hypophosphatemic rickets (2); autosomal recessive cerebellar ataxia (75)
